# HDAC-IN-52

Organism: Homo sapiens
Source: Probes & Drugs

Targets (4):
- HDAC3 (histone deacetylase 3): biochemical pActivity 6.36
- HDAC2 (histone deacetylase 2): biochemical pActivity 6.64
- HDAC1 (histone deacetylase 1): biochemical pActivity 6.72
- HDAC10 (histone deacetylase 10): biochemical pActivity 6.35
